Organism: Homo sapiens
Source: Harmonizome dataset GeneRIF Biological Term Annotations
Set type: biological term
Association: gene-biological term associations from literature-supported statements describing functions of genes
Measurement: association by literature curation

Genes (11):
SCN4A, KCNQ2, KCNQ1, KCNH2, TRPC4, KCNQ3, KCND2, TRPC5, TRPV1, KCNE1, CACNA1H

Gene set: s4s5
